Organism: Homo sapiens
Source: Harmonizome dataset DisGeNET Gene-Disease Associations
Set type: disease
Association: gene-disease associations curated from genetic association studies
Measurement: genetic association by data aggregation from genome-wide association and other genetic association studies

Genes (167):
ADRB2, ANGPTL4, APC, APEH, APOH, AR, ATP1B1, ATP2B2, AURKA, BAP1, BRCA1, BRCA2, BRK1, CA9, CALCA, CBLL2, CCND1, CD274, CD38, CDC73, CDH1, CDK4, CDK6, CDKN1A, CDKN1B,
CGA, CHGA, CIB1, CISH, CLU, CUL2, CXCL12, CXCR4, DAPK1, DDIT4, DERL3, DNMT1, EGFR, EGLN1, EGLN3, ELL, ELOA, ELOB, ELOC, EPAS1, EPO, EPOR, ERG, F10, FECH,
FHIT, FLCN, FLT1, FN1, GCG, GNA12, GRN, HIF1A, HILPDA, HNF1B, HYLS1, IDH2, IGF1, IGF1R, JADE1, JMJD6, KLRD1, LEF1, LHX1, MAGEA1, MAX, MAZ, MEN1, MET, MIB1,
MIP, MITF, MKI67, MMP1, MMP14, MMP3, MST1, MT-CO2, MUL1, MYBL2, MYC, NF1, NF2, NME1, NPY, NR3C1, NTRK1, PAX2, PBRM1, PDGFRB, PIAS4, PIK3CA, PIK3CB, PIK3CD, PIK3CG,
PLAU, PNMT, PRKN, PROM1, PTEN, PTGS2, PTHLH, PYGM, RAB40B, RAF1, RAPH1, RARA, RARB, RASSF1, RB1, RBMXL1, RBMY1A1, RBMY1D, RBX1, RET, RHBDF2, RHEB, RWDD3, SARDH, SDHAF2,
SDHB, SDHC, SDHD, SDS, SEC13, SERPINA1, SERPINE1, SESN2, SETD2, SFRP1, SIX2, SLC18A1, SLC18A2, SLC2A3, SLC49A4, SLC6A2, SMN1, SMN2, SMUG1, SORD, SPP1, SST, STK11, SYVN1, TCHP,
TCP1, TDRD9, TGFA, TGFB1, TGFBI, TGM2, TH, THRB, TIMP3, TMEM127, TP53, TUSC3, VBP1, VEGFA, VHL, VHLL, WT1

Gene set: Von Hippel-Lindau Syndrome
Link: https://www.disgenet.org/browser/0/1/0/C0019562
